# Ciliated cells, Gut

Organism: Mus musculus
Source: singleCellBase
Tissue: Gut

Markers, PMID 30872643 (15):
- Cimap3 (ciliary microtubule associated protein 3)
- Drc12 (dynein regulatory complex subunit 12)
- Cfap144 (cilia and flagella associated protein 144)
- Elof1 (ELF1 homolog, elongation factor 1)
- Liat1 (ligand of ATE1)
- Tmem212 (transmembrane protein 212)
- Pierce1 (piercer of microtubule wall 1)
- Rsph1 (radial spoke head 1 homolog (Chlamydomonas))
- Tppp3 (tubulin polymerization-promoting protein family member 3)
- Ift172 (intraflagellar transport 172)
- Meig1 (meiosis expressed gene 1)
- Cfap126 (cilia and flagella associated protein 126)
- Chchd10 (coiled-coil-helix-coiled-coil-helix domain containing 10)
- Mlf1 (myeloid leukemia factor 1)
- Hmgb2 (high mobility group box 2)

Papers: Single-cell transcriptome analysis identifies distinct cell types and niche signaling in a primary gastric organoid model
